Processive synthesis on the lagging strand
Rattus norvegicus, Reactome, Enrichment Map gene sets

Identifier: R-RNO-69183.1
Note: members projected from human orthologs

Genes (15):
Dna2 Fen1 Lig1 Pcna Pola1 Pola2 Pold1 Pold2 Pold3 Pold4 Prim1 Prim2 Rpa1 Rpa2 Rpa3
